Organism: Homo sapiens
Source: Probes & Drugs

Targets (12):
- ALDH1A1 (aldehyde dehydrogenase 1 family member A1): biochemical pActivity 5.05
- ALOX12 (arachidonate 12-lipoxygenase, 12S type): biochemical pActivity 4.5
- ALOX15 (arachidonate 15-lipoxygenase): biochemical pActivity 5.6
- AMPC: biochemical pActivity 5.85
- FBXO3 (F-box protein 3): biochemical pActivity 5.8
- FFP: biochemical pActivity 5.5
- HPGD (15-hydroxyprostaglandin dehydrogenase): biochemical pActivity 5.1
- HSD17B10 (hydroxysteroid 17-beta dehydrogenase 10): biochemical pActivity 5.25
- MAPT (microtubule associated protein tau): biochemical pActivity 4.8
- RECQL (RecQ like helicase): biochemical pActivity 4.4
- RORC (RAR related orphan receptor C): biochemical pActivity 4.58
- TGR: biochemical pActivity 5.1

Compound: PD228790
